Organism: Homo sapiens
Source: Enrichr library Rare Diseases AutoRIF ARCHS4 Predictions
Set type: genes associated with a disease
Resource: https://amp.pharm.mssm.edu/geneshot/

Genes (200):
AC004381.6, ADAD1, AKAP1, ALG13, ANKRD26P1, ANKRD7, AXDND1, BNC1, BOD1, BUB1, BUB1B, C14orf39, C18orf63, C5orf47, CALR3, CCDC117, CCDC150, CCDC172, CCDC73, CCNA2, CCNB1, CCNB3, CCT2, CCT3, CCT4,
CCT5, CCT6A, CDC25A, CDC6, CDCA2, CDCA5, CDK7, CENPU, CEP152, CH507-216K13.1, CH507-42P11.2, CHAF1A, CHCT1, CHEK1, COX8C, CPAP, CSE1L, CTD-2200P10.1, DAZL, DBIL5P, DCAF4L1, DCAF4L2, DDIAS, DDX39A, DDX4,
DLGAP5, DMRTB1, DMRTC2, DNMT1, DTL, DZIP3, EIF5, ESCO2, ETNK2, EZHIP, FAM217A, FAM220A, FANCI, FBXO47, FKBP6, FOXM1, GARIN1B, GEMIN5, GINS2, GPHA2, GTF2A1L, HDGFL1, HENMT1, HERC5, HJURP,
HNRNPF, HOMER2P1, HORMAD1, HORMAD2, HOXD1, HROB, HSF2BP, HSPD1, ILF2, INCA1, IPO4, IQCB1, JADE3, KASH5, KCNV2, KIF2C, MAD2L1, MAEL, MAJIN, MARCHF10, MATR3, MCM3, MCM4, MEIKIN, MEIOB,
MEIOC, MIS18A, MYBL2, MYO19, NAA50, NCAPG, NCAPH, NKX2-4, OOEP, OR7E104P, PAGE2B, PAICS, PAIP1, PARP1, PCNA, PDCD2L, PHF13, PHF8, PKMYT1, PLEKHG4, PPRC1, PSMA8, PTK2, RAD21L1, RAD51AP2,
RBBP7, RBM46, RBMXL2, RBPMS2, REC114, RFC3, RIBC2, RNF113B, RNF138, RNF17, RP11-603B24.2, RUVBL1, SACK1D, SAXO1, SH2D4A, SHCBP1L, SKA3, SLBP, SLC25A31, SLC6A10P, SMC1B, SMC3, SMC4, SMKR1, SNX5,
SOHLH2, SOX30, SPAG5, SPATA22, SPATA31A5, SPDL1, SPDYA, SPO11, SSMEM1, STAG3, STK31, SYCE1, SYCP1, SYCP2, SYCP3, TAF4B, TBC1D28, TCP11, TDRD10, TDRD5, TDRD6, TDRD9, TEX13D, TEX14, TEX15,
TEX19, TEX30, TICRR, TOPAZ1, TP53TG3B, TPD52L3, TRAPPC8, TRIM42, TRIP13, TRMT5, TSKS, TSPYL6, TTK, UBE2U, UNG, URI1, USP6, VCX3B, VN1R87P, VRK1, XRCC6, YBX2, YTHDF2, ZCWPW1, ZNF541

Gene list: Spermatogenesis arrest
